# transient infantile liver failure

Organism: Xenopus tropicalis
Source: Alliance of Genome Resources disease annotations
Evidence codes: IEA electronic annotation

A liver disease that is characterized by elevated liver enzymes, jaundice, vomiting, coagulopathy, and hyperbilirubinemia, and the presence of increased serum lactate and that has material basis in homozygous or compound heterozygous mutation in the TRMU gene, which is involved in mitochondrial protein translation, on chromosome 22q13.

Associated genes (1):
- trmu (tRNA mitochondrial 2-thiouridylase): implicated via orthology, IEA based on TRMU (Hsa)

Identifier: DOID:0080778
Synonyms: ACUTE INFANTILE LIVER FAILURE DUE TO SYNTHESIS DEFECT OF MTDNA-ENCODED PROTEINS; LFIT
Parent terms: is a autosomal recessive disease; is a Acute Liver Failure
